resistance to chemicals: decreased (nocodazole)
Candida albicans SC5314, Candida Genome Database phenotype annotations

Parent terms: is a resistance to chemicals: decreased

Genes whose perturbation gives this phenotype (8):
- BUB1 (protein kinase): null, heterozygous diploid, competitive growth PMID:17604452
- DOA1 (Doa1p): null, homozygous diploid, classical genetics PMID:17379712
- ESP1 (separase): null, heterozygous diploid, competitive growth PMID:17604452
- MAD2 (spindle checkpoint protein): null, heterozygous diploid, classical genetics PMID:12100546; null, homozygous diploid, classical genetics PMID:31817479; null, homozygous diploid, classical genetics PMID:12100546; 1 more
- PLC1 (phosphatidylinositol phospholipase C): repressible, heterozygous diploid, classical genetics PMID:16207920
- RHT1: null, homozygous diploid, classical genetics, more severe sensitivity at 35 deg C PMID:41105619
- TUB1 (alpha-tubulin): null, heterozygous diploid, competitive growth PMID:17604452
- TUB2 (beta-1 tubulin): null, heterozygous diploid, competitive growth PMID:17604452
